Organism: Saccharomyces cerevisiae S288C
Source: Saccharomyces Genome Database phenotype annotations

Genes whose perturbation gives this phenotype (4):
- FAR11 (Far11p): null, classical genetics, glucose-replete | post-diauxic, significant increase in the steady-state levels of UDP-GlcNAc, a precursor of the chitin component o PMID:38452140
- FAR8 (Far8p): null, classical genetics, glucose-replete | post-diauxic, significant increase in the steady-state levels of UDP-GlcNAc, a precursor of the chitin component o PMID:38452140
- NGK1 (hexokinase): overexpression, classical genetics, GlcNAc (0.5%), significant increase in the levels of UDP-GlcNAc when cells are grown in the presence of GlcNAc PMID:38622055
- PPG1 (putative serine/threonine-protein kinase PPG1): null, classical genetics, glucose-replete | post-diauxic, significant increase in the steady-state levels of UDP-GlcNAc, a precursor of the chitin component o PMID:38452140

Phenotype: chemical compound accumulation: increased (UDP-N-acetyl-alpha-D-glucosamine)
Parent terms: is a chemical compound accumulation: increased
